# congenital disorder of glycosylation Ic

Organism: Xenopus tropicalis
Source: Alliance of Genome Resources disease annotations
Evidence codes: IEA electronic annotation

A congenital disorder of glycosylation I that is characterized by psychomotor retardation with delayed walking and speech, hypotonia, seizures, and sometimes protein-losing enteropathy and has material basis in homozygous or compound heterozygous mutation in the ALG6 gene on chromosome 1p31.

Associated genes (1):
- alg6 (ALG6, alpha-1,3-glucosyltransferase): implicated via orthology, IEA based on ALG6 (Hsa)

Identifier: DOID:0080555
Synonyms: ALG6-CONGENITAL DISORDER OF GLYCOSYLATION 1C; ALG6-RELATED CONDITION; carbohydrate-deficient glycoprotein syndrome type I, with deficient glycosylation of dolichol-linked oligosaccharide; carbohydrate-deficient glycoprotein syndrome type V; CDG1C; CDG Ic
Parent terms: is a congenital disorder of glycosylation type I; is a autosomal recessive disease
